Cadherin conserved site
Homo sapiens, Harmonizome dataset InterPro Predicted Protein Domain Annotations

Link: https://www.ebi.ac.uk/interpro/entry/IPR020894
Set type: protein domain
Association: protein-protein domain associations by sequence similarity to domain signatures
Measurement: association by computational motif search

Genes (109):
CDH1, CDH10, CDH11, CDH12, CDH13, CDH15, CDH16, CDH17, CDH18, CDH19, CDH2, CDH20, CDH22, CDH23, CDH24, CDH26, CDH3, CDH4, CDH5, CDH6, CDH7, CDH8, CDH9, CDHR1, CDHR2,
CDHR4, CDHR5, CELSR1, CELSR2, CELSR3, DCHS1, DCHS2, DSC1, DSC2, DSC3, DSG1, DSG2, DSG3, DSG4, FAT1, FAT2, FAT3, FAT4, PCDH1, PCDH10, PCDH11X, PCDH11Y, PCDH12, PCDH15, PCDH17,
PCDH18, PCDH19, PCDH20, PCDH7, PCDH8, PCDH9, PCDHA1, PCDHA10, PCDHA11, PCDHA12, PCDHA13, PCDHA2, PCDHA3, PCDHA4, PCDHA5, PCDHA6, PCDHA7, PCDHA8, PCDHA9, PCDHAC1, PCDHAC2, PCDHB1, PCDHB10, PCDHB11, PCDHB12,
PCDHB13, PCDHB14, PCDHB15, PCDHB16, PCDHB2, PCDHB3, PCDHB4, PCDHB5, PCDHB6, PCDHB7, PCDHB8, PCDHB9, PCDHGA1, PCDHGA10, PCDHGA11, PCDHGA12, PCDHGA2, PCDHGA3, PCDHGA4, PCDHGA5, PCDHGA6, PCDHGA7, PCDHGA8, PCDHGA9, PCDHGB1,
PCDHGB2, PCDHGB3, PCDHGB4, PCDHGB5, PCDHGB6, PCDHGB7, PCDHGC3, PCDHGC4, PCDHGC5
